extracellularly glycine-gated ion channel activity
Rattus norvegicus, Gene Ontology annotations

Enables the transmembrane transfer of an ion by a channel that opens when glycine is bound by the channel complex or one of its constituent parts on the extracellular side of the plasma membrane.

Identifier: GO:0016933
Synonyms: extracellular-glycine-gated ion channel activity
Parent terms: is a excitatory extracellular ligand-gated monoatomic ion channel activity
Child terms with annotated genes: extracellularly glycine-gated chloride channel activity (5)
Aspect: molecular function
Evidence codes: IDA direct assay; IEA electronic annotation; ISO sequence orthology; ISS sequence or structural similarity; TAS traceable author statement

Genes annotated directly (2):
- Glra1 (glycine receptor, alpha 1): enables, IDA PMID:15574743
- Glrb (glycine receptor, beta): enables, TAS PMID:14976213; IDA PMID:15574743; IEA; ISO; 1 more

Further genes annotated to more specific terms (3):
Glra2, Glra3, Glra4
